# ZNF85 (zinc finger protein 85)

Organism: Homo sapiens
Source: ChEA3 tissue library, ovary
Content: genes co-expressed with the factor in samples of this tissue

Co-expressed genes (300):
FBXL2, GJD2, LSMEM1, AGGF1P3, SETP21, GRAMD4P7, ZFP30, FAM133CP, CCDC30, MTA3, ZNF849P, NPAP1P2, RP11-359H18.2, RP3-405J10.5, RP11-317B7.2, CPLANE1, RPL21P32, RP3-415N12.1, AC138517.6, MTND1P34, HIGD1C, RPL5P18, HNRNPA1P73, FARSBP1, BNIP3P29,
RP11-481A20.10, RP11-204E4.4, RP11-2G17.1, THAP12P2, MTCO3P17, MSS51, BTBD10P2, ETF1P1, RP11-310H4.6, AC006328.1, AC012005.2, AL121657.4, RP11-18B3.3, RP11-107K17.2, ETV3L, RP11-332O19.2, CEP57L1, RP11-5A11.2, SETP11, NPM1P28, RP11-382H24.2, ZNF736P8Y, RP11-42O15.2, CTAGE11P, MTND2P40,
CTA-415G2.2, AC005776.1, COX6CP8, OR7E117P, RAB41, TERF1P1, RP13-93L13.1, ZNF676, HNRNPA1P11, POLR3C, AC023128.2, OR4A14P, PPATP1, SETP22, SEL1L2, AC092106.1, AC139103.1, RPL12P14, HORMAD1, ANGEL2, RP11-257I8.1, MPHOSPH8, RP11-484D2.3, MTND4P13, HNRNPA1P37,
SEPTIN14P12, HNRNPKP3, RP11-474L11.5, RP11-1217F2.9, GPX1P2, RP11-102M11.1, KRABD2, IL6STP1, RP11-22B10.3, RP11-365O16.5, CBX3P5, AC124914.3, CDCA3, RPL31P58, RP6-24A23.6, HNRNPA1P36, RP11-302F12.2, HNRNPCP8, DCAF13P3, CNOT6LP1, CTD-2083E4.5, RP11-365D23.4, DUTP2, RP11-193I22.2, RP11-531F16.3,
RPL31P7, GSX2, AC126544.4, FZD4, ZNF285, RP11-175P13.3, IL33R, B3GAT2, RP11-478B9.3, ERMN, AC105402.2, GMEB1, IKZF3, AC009963.6, TLK1P1, RP11-1074O12.1, KIF5B, RPL17P26, RPS10P3, RPL12P4, TAS2R43, RPS3AP46, RP11-744D14.1, RPL21P129, AP000866.1,
RP11-252O18.3, HNRNPA1P13, OPRD1, IMMP1LP1, SCG3, E2F6P4, AC007326.9, TAS2R19, UBTFL9, RPL21P127, ZNF507, NTSR2, PARP15, MRPS31P5, SETP20, NF1P12, SPP2, CDK20, KRTAP4-1, TAS2R63P, NRBF2P5, DYNLT2, CCDC13, HSPA8P18, UBE2V1P2,
SLC9A7, HNRNPDP1, AC079248.1, VSX2, SETP3, RHOXF2B, AC004019.10, RPL17P20, ZNF44, RP11-927P21.5, RPS13P2, CYP3A7-CYP3A51P, N4BP2, RP11-616M17.1, PABIR3, LGI2, CTAGE16P, HSPA14, KIAA1143, HNRNPA1P12, RP11-9D8.1, DORIP1, HERC5, HMGB3P15, TBC1D19,
SLC25A52, RP11-815J4.6, TBC1D12, RPL5P17, HSPA8P11, ZNF37A, MED6, RP4-714D9.4, RP11-729L2.2, SETP14, RMI1, RP11-56B16.2, RPS3AP39, CALM2P4, CTC-463N11.1, PDCL3P4, PFN1P2, USP9YP21, VN1R81P, CTD-2542C24.14, RPS3AP33, TRIM69, SETP5, ZNF682, RPS4XP13,
HNRNPA1P43, SETSIP, CUL4AP1, BAZ2B, NDUFB9P2, RP11-536C10.3, ZNF613, LHFPL5, AC009060.2, TYW3, ICE2, SLC16A6P1, RPS4XP1, RP11-58A17.2, RPL12P15, COA1, NPM1P48, U91328.2, PNMA5, RNF144A, LDHBP2, TRAPPC3L, OR7E33P, MTND4LP5, RP11-557F20.2,
RP11-1217F2.22, DGCR5, CCSAP, NEIL3, RAB39A, NDE1, FSD2, CASP8AP2, HNRNPA1P52, KRT8P9, KRT8P22, NOTCH2NLA, CASP6, ZNF729, RPS4XP17, SPATA7, ZNF699, COL6A4P2, RPL12P17, VN1R1, RP11-446E9.1, USP46, C9orf152, RP11-673D15.8, UTY,
KCNK2, MTND6P4, SRD5A1, NKAPP1, CEP44, RP11-673D15.9, ARF1P2, GPR171, RP11-561N12.2, ADAP1, ZCCHC9, HNRNPCP7, HSP90B3P, HAUS6P1, OTUD3, RP11-430L17.1, EIF2S2P2, ZNF98, ZNF354C, REPS2, TOMM20L, FANCB, RPS15AP10, FSCB, AC091493.1,
RP5-928E24.4, HNRNPA3P8, RP11-39C10.1, ZUP1, DRC9, HNRNPA1P15, GABRA2, NEXN, LRR1, PSMD10P1, THAP12P3, ZNF429, RP11-47I22.4, RPL9P25, TMX2P1, OCLM, RP11-562A8.1, KDM3A, ZNF544, CSNK2A3, RP11-206F17.2, SHISA9, HDAC2, HOXD10, PLEKHA4
